GO term: transcription corepressor binding
Species: Arabidopsis thaliana
Database: Gene Ontology annotations
Description: Binding to a transcription corepressor, a protein involved in negative regulation of transcription via protein-protein interactions with transcription factors and other proteins that negatively regulate transcription. Transcription corepressors do not bind DNA directly, but rather mediate protein-protein interactions between repressing transcription factors and the basal transcription machinery.
Identifier: GO:0001222
Parent terms: is a transcription coregulator binding
Aspect: molecular function
Evidence codes: IDA direct assay; IPI physical interaction

Genes annotated directly (13):
- AT3G55240 (Plant protein 1589 of unknown function): enables, IDA PMID:38191552
- BPC1 (basic pentacysteine1): enables, IPI with AG PMID:28825728
- BPC2 (basic pentacysteine 2): enables, IPI with AG PMID:28825728
- BPC3 (BASIC PENTACYSTEINE protein): enables, IPI with AG PMID:28825728
- CLF (SET domain-containing protein): enables, IPI with AG PMID:28825728
- EMF2 (VEFS-Box of polycomb protein): enables, IPI with AG PMID:28825728
- FIE (Transducin/WD40 repeat-like superfamily protein): enables, IPI with AG PMID:28825728
- MSI1 (Transducin/WD40 repeat-like superfamily protein): enables, IPI with AG PMID:28825728
- RAP2.7 (uncharacterized protein): enables, IPI with AG PMID:28825728
- TOE2 (target of early activation tagged (EAT) 2): enables, IPI with AG PMID:28825728
- VRN2 (VEFS-Box of polycomb protein): enables, IPI with AG PMID:28825728
- ZAT6 (6): enables, IPI with AG PMID:28825728
- ZF1 (zinc-finger protein 1): enables, IPI with AG PMID:28825728
